Transcription factor: Ldb1 (LIM domain binding 1)
Species: Mus musculus
Database: TFLink, small-scale evidence

Targets (13):
- Arx (aristaless related homeobox): inferred by curator [TRRUST]; PMID 23193182, 29087512
- Bmp7 (bone morphogenetic protein 7): inferred by curator [TRRUST]; PMID 17452977, 29087512
- Epb42 (erythrocyte membrane protein band 4.2): chromatin immunoprecipitation assay, inferred by curator [GTRD, TRRUST]; PMID 16800816, 29087512, 27924024
- Fgf10 (fibroblast growth factor 10): inferred by curator [TRRUST]; PMID 29087512, 22411555
- Glp1r (glucagon-like peptide 1 receptor): inferred by curator [TRRUST]; PMID 23193182, 29087512
- Igf1 (insulin-like growth factor 1): chromatin immunoprecipitation assay, inferred by curator [GTRD, TRRUST]; PMID 23193182, 29087512, 27924024
- Klrg1 (killer cell lectin-like receptor subfamily G, member 1): inferred by curator [TRRUST]; PMID 23193182, 29087512
- Lhx6 (LIM homeobox protein 6): inferred by curator [TRRUST]; PMID 10393337, 29087512
- Mafa (MAF bZIP transcription factor A): chromatin immunoprecipitation assay, inferred by curator [GTRD, TRRUST]; PMID 23193182, 29087512, 27924024
- Nlrp2 (NLR family, pyrin domain containing 2): inferred by curator [TRRUST]; PMID 29087512, 10767331; inferred by curator [TRRUST]; PMID 29087512, 10767331
- Runx1 (runt related transcription factor 1): inferred by curator [TRRUST]; PMID 17823307, 29087512
- Tcf3 (transcription factor 3): chromatin immunoprecipitation assay, inferred by curator [GTRD, TRRUST]; PMID 29087512, 27924024, 10767331
- Tcf7l1 (transcription factor 7 like 1 (T cell specific, HMG box)): inferred by curator [TRRUST]; PMID 29087512, 10767331
